Mycobacterium tuberculosis KZN 1435: curated Gene Ontology annotations
Source: UniProt-GOA
Evidence codes: ISS sequence or structural similarity

carbohydrate phosphorylation (biological process, GO:0046835)
- mak (Maltokinase): involved in, ISS

trehalose biosynthetic process (biological process, GO:0005992)
- mak: involved in, ISS
